Organism: Mus musculus (genes given as human orthologs)
Source: Harmonizome dataset MPO Gene-Phenotype Associations
Set type: phenotype
Association: gene-phenotype associations from phenotyping studies of knockout mice
Measurement: association by various assays depending on phenotype

Genes (13):
- CACNA2D2 (calcium voltage-gated channel auxiliary subunit alpha2delta 2)
- CDK4 (cyclin dependent kinase 4)
- CGA (glycoprotein hormones, alpha polypeptide)
- CSHL1 (chorionic somatomammotropin hormone like 1)
- ESR1 (estrogen receptor 1)
- GAL (galanin and GMAP prepropeptide)
- GSX1 (GS homeobox 1)
- LHX3 (LIM homeobox 3)
- NPC1 (NPC intracellular cholesterol transporter 1)
- PAX8 (paired box 8)
- POU1F1 (POU class 1 homeobox 1)
- PRL (prolactin)
- SLC6A3 (solute carrier family 6 member 3)

Set: decreased lactotroph cell number
reduced number of an acidophilic cell of the anterior pituitary that produces prolactin (Mammalian Phenotype Ontology, MP_0008332)
Link: http://www.informatics.jax.org/searches/Phat.cgi?id=MP:0008332
